Organism: Caenorhabditis elegans
Source: Gene Ontology annotations
Aspect: biological process
Evidence codes: IBA biological aspect of ancestor

Genes annotated directly (3):
- rpl-37.1 (Ribosomal protein L37): involved in, IBA
- nol-9 (Polynucleotide 5'-hydroxyl-kinase nol-9): involved in, IBA
- rpl-37.2 (Large ribosomal subunit protein eL37): involved in, IBA

GO term: cleavage in ITS2 between 5.8S rRNA and LSU-rRNA of tricistronic rRNA transcript (SSU-rRNA, 5.8S rRNA, LSU-rRNA)
Endonucleolytic cleavage within ITS2 between the 5.8S rRNA and the LSU-rRNA of an rRNA molecule originally produced as a tricistronic rRNA transcript that contained the Small SubUnit (SSU) rRNA, the 5.8S rRNA, and the Large SubUnit (LSU) rRNA, in that order, from 5' to 3' along the primary transcript.
Identifier: GO:0000448
Synonyms: cleavage in ITS2 of tricistronic rRNA transcript to separate 5.8S and LSU rRNAs (SSU-rRNA, 5.8S rRNA, LSU-rRNA)
Parent terms: is a endonucleolytic cleavage of tricistronic rRNA transcript (SSU-rRNA, 5.8S rRNA, LSU-rRNA); part of maturation of LSU-rRNA from tricistronic rRNA transcript (SSU-rRNA, 5.8S rRNA, LSU-rRNA); part of maturation of 5.8S rRNA from tricistronic rRNA transcript (SSU-rRNA, 5.8S rRNA, LSU-rRNA)
